# Aspartate Metabolism

Organism: Homo sapiens
Source: SMPDB, Enrichment Map gene sets

Genes (14):
ASRGL1, DARS1, DDO, IL4I1, ABAT, ADSL, ASPA, ASS1, NARS1, ASNS, GAD1, CAD, ADSS1, ASL

Identifier: SMP0000067
